# T cell receptor complex (GO:0042101)

Organism: Homo sapiens
Source: miEAA, GO Annotations indirect mature

microRNAs (179):
hsa-miR-10a-5p hsa-miR-10b-5p hsa-miR-1228-3p hsa-miR-1249-5p hsa-miR-1272 hsa-miR-1273h-5p hsa-miR-1303 hsa-miR-1343-3p hsa-miR-1468-5p hsa-miR-149-3p hsa-miR-181a-5p hsa-miR-193b-5p hsa-miR-196b-5p hsa-miR-197-3p hsa-miR-1976 hsa-miR-203a-3p hsa-miR-2114-5p hsa-miR-215-3p hsa-miR-221-3p hsa-miR-222-3p hsa-miR-23a-5p hsa-miR-23b-5p hsa-miR-24-3p hsa-miR-3074-5p hsa-miR-30b-3p
hsa-miR-30c-1-3p hsa-miR-30c-2-3p hsa-miR-3120-5p hsa-miR-3122 hsa-miR-3125 hsa-miR-3135b hsa-miR-3149 hsa-miR-3155a hsa-miR-3155b hsa-miR-3160-5p hsa-miR-3180-5p hsa-miR-3182 hsa-miR-3199 hsa-miR-331-3p hsa-miR-335-5p hsa-miR-339-5p hsa-miR-342-3p hsa-miR-346 hsa-miR-34a-5p hsa-miR-34b-3p hsa-miR-34c-5p hsa-miR-3622b-5p hsa-miR-3652 hsa-miR-365a-5p hsa-miR-365b-5p
hsa-miR-3663-5p hsa-miR-3674 hsa-miR-3689a-3p hsa-miR-3689b-3p hsa-miR-3689c hsa-miR-370-3p hsa-miR-371b-5p hsa-miR-372-5p hsa-miR-373-5p hsa-miR-378a-5p hsa-miR-383-3p hsa-miR-3913-5p hsa-miR-3916 hsa-miR-3926 hsa-miR-411-5p hsa-miR-4279 hsa-miR-4284 hsa-miR-431-5p hsa-miR-4326 hsa-miR-4421 hsa-miR-4430 hsa-miR-4470 hsa-miR-4505 hsa-miR-450a-1-3p hsa-miR-450b-3p
hsa-miR-4510 hsa-miR-4525 hsa-miR-4530 hsa-miR-4640-5p hsa-miR-4643 hsa-miR-4645-5p hsa-miR-4652-3p hsa-miR-4673 hsa-miR-4684-5p hsa-miR-4695-5p hsa-miR-4713-3p hsa-miR-4716-5p hsa-miR-4722-3p hsa-miR-4726-5p hsa-miR-4728-5p hsa-miR-4731-5p hsa-miR-4732-5p hsa-miR-4740-3p hsa-miR-4743-3p hsa-miR-4755-3p hsa-miR-4766-5p hsa-miR-4768-3p hsa-miR-4772-5p hsa-miR-4778-5p hsa-miR-4779
hsa-miR-4781-3p hsa-miR-4781-5p hsa-miR-4786-3p hsa-miR-4786-5p hsa-miR-483-5p hsa-miR-484 hsa-miR-485-5p hsa-miR-486-3p hsa-miR-498-5p hsa-miR-5010-5p hsa-miR-5190 hsa-miR-5197-5p hsa-miR-532-5p hsa-miR-548c-3p hsa-miR-548s hsa-miR-5587-5p hsa-miR-5588-3p hsa-miR-5699-3p hsa-miR-5787 hsa-miR-593-3p hsa-miR-6074 hsa-miR-6090 hsa-miR-6127 hsa-miR-6129 hsa-miR-6130
hsa-miR-6131 hsa-miR-6133 hsa-miR-615-3p hsa-miR-616-5p hsa-miR-631 hsa-miR-638 hsa-miR-642a-3p hsa-miR-642b-3p hsa-miR-645 hsa-miR-6508-3p hsa-miR-6513-5p hsa-miR-665 hsa-miR-6724-5p hsa-miR-6727-3p hsa-miR-6732-3p hsa-miR-6740-5p hsa-miR-6742-3p hsa-miR-6747-3p hsa-miR-6773-3p hsa-miR-6773-5p hsa-miR-6778-3p hsa-miR-6779-5p hsa-miR-6780a-5p hsa-miR-6783-3p hsa-miR-6784-5p
hsa-miR-6785-5p hsa-miR-6788-5p hsa-miR-6797-5p hsa-miR-6799-5p hsa-miR-6801-5p hsa-miR-6818-3p hsa-miR-6832-5p hsa-miR-6840-3p hsa-miR-6843-3p hsa-miR-6848-3p hsa-miR-6849-3p hsa-miR-6852-5p hsa-miR-6859-5p hsa-miR-6883-5p hsa-miR-6884-5p hsa-miR-6888-3p hsa-miR-6893-3p hsa-miR-6895-3p hsa-miR-7106-5p hsa-miR-7152-5p hsa-miR-769-3p hsa-miR-7843-3p hsa-miR-7977 hsa-miR-8052 hsa-miR-874-5p
hsa-miR-877-5p hsa-miR-887-5p hsa-miR-939-3p hsa-miR-99b-3p
